Udp-glucuronate biosynthesis (UDPGAB)
Drosophila melanogaster, FlyBase metabolic pathways

Identifier: FBgg0002049
Parent terms: subgroup of Nucleotide-sugar biosynthesis (NTSUB)

Members (3):
- frc (fringe connection)
- sgl (sugarless)
- UGP (UDP-glucose pyrophosphorylase)
